RANBP2 (Homo sapiens): relations recorded in MSigDB transcription factor motif sets

RANBP2 has its expression controlled by ATF2; E4F1.